Set: PMC8390679-41467 2021 25186 MOESM5 ESM.xlsx-ISL1-Unnamed 3 ISL1
Species: Homo sapiens
Database: Enrichr library Rummagene transcription factors
Study: PMC8390679
Set type: gene sets mined from supplementary tables of open-access papers
Resource: https://rummagene.com/

Genes (68):
AGL, AZIN1, BAMBI, C2CD4C, CCNF, CD82, CEP85, CHD7, CKB, COPG2, CTNNA3, CTNNB1, CYP1B1, DCHS1, DDIT4L, DLGAP4, DLX6, DOK4, DST, ELMO1, ENSA, ERCC2, ERRFI1, FOXI3, GCNT2,
HOXC11, HOXD12, IGFBP5, IRF2BPL, IRX2, KIAA0040, KMT2C, KRT19, LLGL2, LMO7, LYPD6B, MAOA, MKNK1, MSL2, MTUS2, MXI1, NF1, NPTN, OVOL2, PERP, PKP3, PLXNA1, PSD3, RASSF9, RNF111,
SCUBE3, SERTAD4, SGPP1, SIAE, SLC16A11, SLCO3A1, SLIT3, SPG7, SSBP2, TBX3, TFAP2C, TGFBI, TJP2, TMEM164, TRIB2, TTYH3, VWF, YPEL1
